Hdac3 (histone deacetylase 3) (part 1 of 4)
Mus musculus, TFLink, small- and large-scale evidence

Targets (12586):
1110004F10Rik, 1500011B03Rik, 1600014C23Rik, 1700001K19Rik, 1700001O22Rik, 1700003F12Rik, 1700010I14Rik, 1700013H16Rik, 1700020L13Rik, 1700056E22Rik, 1700064H15Rik, 1700067P10Rik, 1700069L16Rik, 1700102P08Rik, 1700109H08Rik, 1810010H24Rik, 1810024B03Rik, 1810062G17Rik, 2010109A12Rik, 2010315B03Rik, 2210016L21Rik, 2210418O10Rik, 2310009B15Rik, 2310022A10Rik, 2310033P09Rik,
2310057M21Rik, 2310061I04Rik, 2410002F23Rik, 2410137M14Rik, 2610008E11Rik, 2610021A01Rik, 2610028H24Rik, 2700049A03Rik, 2810021J22Rik, 2810408A11Rik, 3110001I22Rik, 3110070M22Rik, 3110082J24Rik, 3425401B19Rik, 4833439L19Rik, 4921504E06Rik, 4930404H24Rik, 4930444P10Rik, 4930455H04Rik, 4930503B20Rik, 4930503L19Rik, 4930519G04Rik, 4930519P11Rik, 4930524J08Rik, 4930550C14Rik,
4930555F03Rik, 4930558K02Rik, 4930564D02Rik, 4930579F01Rik, 4931422A03Rik, 4931429L15Rik, 4933406P04Rik, 4933407L21Rik, 4933408J17Rik, 4933424G06Rik, 4933427D06Rik, 4933427D14Rik, 4933430I17Rik, 5530401A14Rik, 6030452D12Rik, 6330409D20Rik, 6430548M08Rik, 6430550D23Rik, 6820408C15Rik, 9030612E09Rik, 9030624G23Rik, 9130213A22Rik, 9430015G10Rik, 9430069I07Rik, 9530068E07Rik,
9930022D16Rik, A130057D12Rik, A2m, A330017A19Rik, A430033K04Rik, A4galt, A530016L24Rik, A630001G21Rik, A730049H05Rik, A730061H03Rik, A730071L15Rik, A830005F24Rik, A930002H24Rik, A930003A15Rik, A930004D18Rik, A930033H14Rik, AA474408, AA986860, Aaas, Aacs, Aadacl2fm2, Aadat, Aagab, Aak1, Aamdc,
Aamp, Aanat, Aar2, Aars1, Aars2, Aarsd1, Aasdh, Aasdhppt, Aatf, Aatk, AB124611, Abat, Abca1, Abca14, Abca17, Abca2, Abca3, Abca4, Abca5, Abca6, Abca7, Abca8a, Abca8b, Abcb1a, Abcb1b,
Abcb4, Abcb6, Abcb7, Abcb8, Abcb9, Abcc1, Abcc10, Abcc3, Abcc4, Abcc5, Abcc8, Abcd1, Abcd2, Abcd3, Abcd4, Abce1, Abcf1, Abcf2, Abcf3, Abcg1, Abcg2, Abcg5, Abcg8, Abhd10, Abhd11,
Abhd12, Abhd13, Abhd14a, Abhd14b, Abhd15, Abhd16a, Abhd17a, Abhd17b, Abhd17c, Abhd18, Abhd2, Abhd3, Abhd4, Abhd5, Abhd8, Abi1, Abi2, Abi3, Abitram, Abl1, Abl2, Ablim1, Ablim2, Abr, Abra,
Abraxas1, Abraxas2, Abt1, Abtb1, Abtb2, Abtb3, Acaa1a, Acaa1b, Acaa2, Acaca, Acacb, Acad10, Acad11, Acad12, Acad9, Acadl, Acadm, Acads, Acadsb, Acan, Acap2, Acap3, Acat2, Acat3, Acbd3,
Acbd4, Acbd5, Acbd6, Acbd7, Accs, Accsl, Acd, Acer2, Acer3, Ache, Acin1, Ackr3, Ackr4, Acly, Aco1, Aco2, Acot1, Acot10, Acot11, Acot13, Acot2, Acot4, Acot5, Acot7, Acot8,
Acot9, Acox1, Acox3, Acp1, Acp2, Acp5, Acp6, Acp7, Acsbg1, Acsf2, Acsf3, Acsl1, Acsl3, Acsl4, Acsl6, Acsm3, Acss1, Acss2, Actb, Actg1, Actl11, Actl6a, Actl6b, Actn1, Actn2,
Actn3, Actn4, Actr10, Actr1b, Actr2, Actr3, Actr3b, Actr5, Actr8, Acvr1, Acvr1b, Acvr2a, Acvr2b, Acvrl1, Acy3, Acyp1, Adam10, Adam11, Adam12, Adam15, Adam17, Adam19, Adam22, Adam23, Adam32,
Adam5, Adam9, Adamts1, Adamts10, Adamts12, Adamts14, Adamts15, Adamts16, Adamts17, Adamts2, Adamts20, Adamts3, Adamts4, Adamts6, Adamts7, Adamts8, Adamts9, Adamtsl2, Adamtsl3, Adamtsl4, Adap1, Adap2, Adar, Adarb1, Adat1,
Adat3, Adck1, Adck2, Adck5, Adcy10, Adcy7, Adcy8, Adcy9, Adcyap1, Add1, Add3, Adgb, Adgra1, Adgra2, Adgra3, Adgrb1, Adgrb3, Adgre1, Adgre4, Adgre5, Adgrf5, Adgrg1, Adgrg5, Adgrl1, Adgrl2,
Adgrl3, Adgrl4, Adh1, Adh5, Adh7, Adhfe1, Adi1, Adipor1, Adipor2, Adk, Adnp, Adnp2, Ado, Adora1, Adpgk, Adprh, Adprm, Adprs, Adra1a, Adra1b, Adra1d, Adra2b, Adrb1, Adrb2, Adrm1,
Adsl, Adss2, Adtrp, Aebp2, Aen, Afap1, Afap1l1, Afap1l2, Afdn, Aff1, Aff2, Aff4, Afg1l, Afg2a, Afg3l1, Afg3l2, Afmid, Aftph, Agap1, Agap2, Agap3, Agbl3, Agbl4, Agbl5, Agfg1,
Agfg2, Aggf1, Agk, Agl, Agmo, Ago1, Ago2, Ago3, Ago4, Agpat1, Agpat2, Agpat3, Agpat4, Agpat5, Agps, Agrn, Agrp, Agt, Agtpbp1, Agtrap, Ahctf1, Ahcyl1, Ahcyl2, Ahdc1, Ahi1,
Ahrr, Ahsa1, Ahsa2, AI854703, AI987944, Aicda, Aida, Aif1, Aif1l, Aifm1, Aifm2, Aig1, Aim2, Aimp1, Aimp2, Aip, Aire, Airim, Ajm1, Ajuba, Ak1, Ak2, Ak3, Ak4, Ak6,
Ak7, Ak8, Ak9, Akain1, Akap1, Akap10, Akap11, Akap12, Akap13, Akap17b, Akap5, Akap6, Akap7, Akap8, Akap8l, Akap9, Akip1, Akirin1, Akirin2, Akna, Aknad1, Akr1b1, Akr1c12, Akr1c13, Akr1c18,
Akr1c19, Akr1e1, Akt1, Akt1s1, Akt2, Akt3, Aktip, Alad, Alas1, Albfm1, Alcam, Aldh16a1, Aldh18a1, Aldh1l2, Aldh2, Aldh3a2, Aldh3b1, Aldh4a1, Aldh6a1, Aldh7a1, Aldh9a1, Aldoa, Aldoart2, Aldoc, Alg1,
Alg10, Alg11, Alg12, Alg13, Alg14, Alg2, Alg3, Alg5, Alg8, Alg9, Alkbh1, Alkbh2, Alkbh3, Alkbh4, Alkbh5, Alkbh6, Alkbh7, Alkbh8, Alms1, Alox12, Alox12e, Aloxe3, Alpk1, Alpk3, Alpl,
Als2, Alyref, Alyref2, Amacr, Ambra1, Amd1, Amdhd2, Amer2, Amer3, Amfr, Amigo1, Amigo2, Amigo3, Ammecr1, Ammecr1l, Amn1, Amot, Amotl1, Amotl2, Ampd1, Ampd2, Ampd3, Amph, Amt, Amz1,
Amz2, Anapc1, Anapc10, Anapc11, Anapc13, Anapc15, Anapc16, Anapc2, Anapc4, Anapc5, Anapc7, Ang, Ang2, Angel1, Angel2, Angpt1, Angptl2, Angptl3, Angptl4, Angptl8, Ank, Ank1, Ank2, Ank3, Ankdd1b,
Ankef1, Ankfy1, Ankhd1, Ankib1, Ankle1, Ankle2, Ankmy1, Ankmy2, Ankra2, Ankrd10, Ankrd12, Ankrd13a, Ankrd13b, Ankrd13c, Ankrd13d, Ankrd16, Ankrd17, Ankrd2, Ankrd24, Ankrd26, Ankrd27, Ankrd28, Ankrd29, Ankrd33, Ankrd33b,
Ankrd34a, Ankrd35, Ankrd37, Ankrd39, Ankrd40, Ankrd42, Ankrd44, Ankrd45, Ankrd46, Ankrd50, Ankrd52, Ankrd54, Ankrd55, Ankrd6, Ankrd60, Ankrd9, Anks1, Anks1b, Anks3, Anks6, Ankzf1, Anln, Ano1, Ano10, Ano4,
Ano6, Anp32a, Anp32b, Anp32e, Antkmt, Antxr2, Anxa1, Anxa11, Anxa2, Anxa3, Anxa4, Anxa5, Anxa7, Aoah, Aox1, Ap1ar, Ap1b1, Ap1g1, Ap1g2, Ap1m1, Ap1s1, Ap1s2, Ap2a1, Ap2a2, Ap2b1,
Ap2m1, Ap2s1, Ap3b1, Ap3b2, Ap3d1, Ap3m1, Ap3m2, Ap3s1, Ap3s2, Ap4b1, Ap4e1, Ap4m1, Ap5b1, Ap5m1, Ap5s1, Ap5z1, Apaf1, Apba1, Apba2, Apba3, Apbb1, Apbb1ip, Apbb2, Apbb3, Apc,
Apc2, Apeh, Apex1, Apex2, Aph1a, Aph1b, Api5, Apip, Aplf, Aplp2, Apmap, Apobec1, Apobec3, Apobec4, Apobr, Apoc1, Apod, Apoe, Apol7a, Apold1, Apom, Apon, Apoo, App, Appbp2,
Appl1, Appl2, Aprt, Aptx, Aqp1, Aqp11, Aqp3, Aqp7, Aqp8, Aqp9, Aqr, Araf, Arap1, Arap2, Arap3, Arc, Arcn1, Areg, Arel1, Arf1, Arf2, Arf3, Arf4, Arf5, Arf6,
Arfgap1, Arfgap2, Arfgef1, Arfgef2, Arfgef3, Arfip1, Arfip2, Arfrp1, Arg1, Arg2, Arglu1, Arhgap1, Arhgap10, Arhgap11a, Arhgap12, Arhgap15, Arhgap18, Arhgap19, Arhgap20, Arhgap21, Arhgap22, Arhgap23, Arhgap24, Arhgap25, Arhgap26,
Arhgap27, Arhgap28, Arhgap29, Arhgap30, Arhgap31, Arhgap32, Arhgap33, Arhgap35, Arhgap39, Arhgap4, Arhgap40, Arhgap42, Arhgap44, Arhgap45, Arhgap6, Arhgap9, Arhgdia, Arhgdib, Arhgef1, Arhgef10, Arhgef10l, Arhgef11, Arhgef12, Arhgef16, Arhgef17,
Arhgef18, Arhgef19, Arhgef2, Arhgef26, Arhgef28, Arhgef37, Arhgef39, Arhgef4, Arhgef40, Arhgef6, Arhgef7, Arhgef9, Arid1a, Arid1b, Arid2, Arid3a, Arid3b, Arid3c, Arid4a, Arid4b, Arid5a, Arid5b, Arih1, Arih2, Ark2c,
Ark2n, Arl1, Arl10, Arl11, Arl13b, Arl14ep, Arl15, Arl2, Arl2bp, Arl3, Arl4a, Arl4c, Arl4d, Arl5a, Arl5b, Arl6, Arl6ip1, Arl6ip4, Arl6ip5, Arl6ip6, Arl8a, Arl8b, Armc1, Armc10, Armc2,
Armc5, Armc6, Armc7, Armc8, Armc9, Armcx1, Armcx2, Armcx4, Armcx5, Armcx6, Armh1, Armh3, Arnt, Arnt2, Arpc1a, Arpc1b, Arpc2, Arpc3, Arpc4, Arpc5, Arpc5l, Arpin, Arpp19, Arpp21, Arrb1,
Arrb2, Arrdc1, Arrdc2, Arrdc3, Arrdc4, Arrdc5, Arsa, Arsg, Arsi, Art1, Art3, Art5, Artn, Arv1, Arvcf, Arxes1, Arxes2, As3mt, Asah1, Asap1, Asap2, Asb1, Asb10, Asb15, Asb16,
Asb18, Asb3, Asb4, Asb6, Asb7, Asb8, Ascc1, Ascc3, Ascl1, Ascl2, Ascl4, Asf1a, Asf1b, Asgr2, Ash1l, Ash2l, Asic2, Asic3, Asl, Asns, Asnsd1, Aspa, Aspdh, Asph, Asphd1,
Asphd2, Aspm, Aspscr1, Asrgl1, Ass1, Aste1, Astl, Asxl1, Asxl2, Asxl3, Atad1, Atad2, Atad2b, Atad3a, Atad5, Atat1, Atcay, Ate1, Atf1, Atf2, Atf3, Atf4, Atf5, Atf6, Atf6b,
Atf7, Atf7ip, Atf7ip2, Atg10, Atg101, Atg12, Atg13, Atg14, Atg16l1, Atg16l2, Atg2a, Atg2b, Atg3, Atg4a, Atg4b, Atg4c, Atg4d, Atg5, Atg7, Atg9a, Atic, Atl1, Atl2, Atm, Atn1,
Atoh1, Atoh7, Atosa, Atosb, Atox1, Atp10a, Atp10d, Atp11a, Atp11b, Atp11c, Atp13a1, Atp13a2, Atp13a3, Atp1a1, Atp1a2, Atp1a3, Atp1b1, Atp1b2, Atp1b3, Atp23, Atp2a1, Atp2a2, Atp2b1, Atp2b2, Atp2c1,
Atp2c2, Atp5f1a, Atp5f1b, Atp5f1c, Atp5f1d, Atp5if1, Atp5mc1, Atp5mc2, Atp5mc3, Atp5me, Atp5mf, Atp5mg, Atp5mj, Atp5mk, Atp5pb, Atp5pd, Atp5pf, Atp5po, Atp6ap1, Atp6ap2, Atp6v0a1, Atp6v0a2, Atp6v0a4, Atp6v0b, Atp6v0c,
Atp6v0d1, Atp6v0d2, Atp6v0e, Atp6v1a, Atp6v1b2, Atp6v1c1, Atp6v1d, Atp6v1e1, Atp6v1e2, Atp6v1f, Atp6v1g1, Atp6v1g2, Atp6v1h, Atp7a, Atp7b, Atp8a1, Atp8b1, Atp8b2, Atp8b4, Atp9a, Atp9b, Atpaf1, Atpaf2, Atpsckmt, Atr,
Atraid, Atrip, Atrn, Atrnl1, Atrx, Atxn1, Atxn10, Atxn1l, Atxn2, Atxn2l, Atxn3, Atxn7, Atxn7l1, Atxn7l2, Atxn7l3, Atxn7l3b, AU018091, AU040320, AU041133, Auh, Aunip, Aup1, Aurka, Aurkaip1, Auts2,
Avil, Avl9, Avpi1, AW146154, AW551984, AW554918, Axdnd1, Axin1, Axin2, Axl, Azi2, Azin1, Azin2, B230217C12Rik, B230307C23Rik, B2m, B3galnt1, B3galnt2, B3galt1, B3galt4, B3galt5, B3galt6, B3gat1, B3gat3, B3gnt4,
B3gnt5, B3gnt6, B3gnt7, B4galnt1, B4galnt3, B4galnt4, B4galt1, B4galt2, B4galt3, B4galt4, B4galt5, B4galt6, B4galt7, B4gat1, B930094E09Rik, B9d1, B9d2, Baalc, Babam1, Babam2, Bacc1, Bace2, Bach1, Bach2, Bad,
Bag1, Bag2, Bag4, Bag5, Bag6, Bahcc1, Bahd1, Baiap2, Baiap2l2, Baiap3, Bambi, Banf1, Bank1, Banp, Bap1, Bard1, Barhl1, Basp1, Batf2, Bax, Baz1a, Baz1b, Baz2a, Baz2b, BB014433,
Bbc3, Bbip1, Bbof1, Bbs1, Bbs10, Bbs12, Bbs2, Bbs4, Bbs5, Bbs7, Bbs9, Bbx, BC024978, BC025920, BC034090, BC035044, BC049762, BC051142, BC106179, Bcam, Bcan, Bcap31, Bcar3, Bcas1, Bcas2,
Bcas3, Bcat1, Bcat2, Bccip, Bcdin3d, Bckdha, Bckdhb, Bckdk, Bcl10, Bcl11a, Bcl2, Bcl2a1b, Bcl2a1c, Bcl2a1d, Bcl2l1, Bcl2l11, Bcl2l12, Bcl2l13, Bcl2l14, Bcl2l2, Bcl3, Bcl6, Bcl6b, Bcl7a, Bcl7b,
Bcl7c, Bcl9, Bcl9l, Bclaf1, Bclaf3, Bcor, Bcorl1, Bcr, Bcs1l, Bdh1, Bdnf, Bdp1, Becn1, Bend3, Bend4, Bend6, Bet1, Bet1l, Bex2, Bfar, Bhlhb9, Bhlhe22, Bhlhe40, Bhlhe41, Bhmt,
Bicc1, Bicd1, Bicd2, Bicdl1, Bicral, Bid, Bin1, Bin2, Bin3, Birc2, Birc3, Birc5, Birc6, Bivm, Blcap, Blm, Blmh, Blnk, Bloc1s1, Bloc1s2, Bloc1s3, Bloc1s4, Bloc1s5, Bloc1s6, Bltp1,
Bltp3a, Blvra, Blvrb, Blzf1, Bmal1, Bmal2, Bmerb1, Bmf, Bmi1, Bmp1, Bmp2, Bmp2k, Bmp6, Bmp7, Bmp8a, Bmper, Bmpr1a, Bmpr1b, Bmpr2, Bms1, Bmyc, Bnc2, Bnip1, Bnip2, Bnip3,
Bnip3l, Boc, Bod1, Bod1l, Bola1, Bola2, Bola3, Bop1, Borcs5, Borcs7, Borcs8, Bphl, Bpi, Bpifa1, Bpifb5, Bpnt1, Bpnt2, Bptf, Braf, Brap, Brat1, Brca1, Brca2, Brd1, Brd10,
Brd2, Brd3, Brd4, Brd8, Brd9, Brf1, Brf2, Bri3, Bri3bp, Brinp2, Brinp3, Brip1, Brix1, Brk1, Brme1, Brms1, Brms1l, Brox, Brpf1, Brpf3, Brsk1, Brsk2, Brwd1, Brwd3, Bscl2,
Bsdc1, Bsg, Bsn, Bsx, Btaf1, Btbd1, Btbd10, Btbd19, Btbd2, Btbd3, Btbd6, Btbd7, Btbd8, Btbd9, Btd, Btf3, Btf3l4, Btg1, Btg2, Btg3, Btk, Btla, Btn2a2, Btnl9, Btrc,
Bub1, Bub3, Bud13, Bud23, Bud31, Bysl, Bzw1, Bzw2, C130050O18Rik, C1d, C1galt1, C1galt1c1, C1qa, C1qb, C1qbp, C1qc, C1ql3, C1ql4, C1qtnf1, C1qtnf4, C1qtnf7, C1qtnf9, C1rl, C2, C2cd2,
C2cd2l, C2cd3, C2cd4c, C2cd5, C3ar1, C5ar1, C5ar2, C730034F03Rik, C8g, Ca11, Ca13, Ca14, Ca2, Ca3, Ca5a, Ca7, Caap1, Cab39, Cab39l, Cabcoco1, Cabin1, Cables2, Cabp1, Cabp7, Cabyr,
Cacfd1, Cachd1, Cacna1a, Cacna1b, Cacna1c, Cacna1d, Cacna1e, Cacna1g, Cacna1h, Cacna1i, Cacna1s, Cacna2d1, Cacna2d2, Cacna2d3, Cacna2d4, Cacnb1, Cacnb2, Cacnb3, Cacnb4, Cacng2, Cacng3, Cacng4, Cacng6, Cacng7, Cacng8,
Cactin, Cacul1, Cacybp, Cadm1, Cadm2, Cadm3, Cadm4, Cadps, Cadps2, Cage1, Calb1, Calcoco2, Calcrl, Cald1, Calhm5, Calhm6, Calm1, Calm2, Calm3, Caln1, Calr, Calr3, Calr4, Calu, Caly,
Camk1, Camk1d, Camk1g, Camk2a, Camk2b, Camk2d, Camk2g, Camk2n1, Camk2n2, Camk4, Camkk1, Camkk2, Camkmt, Camkv, Caml, Camp, Camsap1, Camsap2, Camta1, Camta2, Cand1, Cant1, Canx, Cap1, Capn1,
Capn10, Capn15, Capn2, Capn3, Capn5, Capn7, Capn9, Capns1, Capns2, Caprin1, Caprin2, Capza1, Capza2, Capzb, Card10, Card19, Card6, Card9, Carf, Carhsp1, Carinh, Carm1, Carmil1, Carmil3, Carnmt1,
Cars1, Cars2, Cartpt, Casc3, Casd1, Cask, Caskin2, Casp1, Casp2, Casp3, Casp4, Casp6, Casp7, Casp8, Casp8ap2, Casp9, Casq1, Casq2, Cass4, Cast, Castor1, Castor2, Casz1, Cat, Catip,
Catsper2, Catsperd, Catsperg1, Catsperz, Cav1, Cavin1, Cavin2, Cavin3, Cbarp, Cbfa2t2, Cbfa2t3, Cbfb, Cbl, Cblb, Cblc, Cbll1, Cbln1, Cbln3, Cbr1, Cbr3, Cbr4, Cbs, Cbx1, Cbx2, Cbx5,
Cbx6, Cbx7, Cbx8, Cby1, Cc2d1a, Cc2d1b, Cc2d2a, Ccar1, Ccar2, Ccbe1, Ccdc102a, Ccdc106, Ccdc107, Ccdc110, Ccdc12, Ccdc120, Ccdc122, Ccdc126, Ccdc127, Ccdc13, Ccdc134, Ccdc136, Ccdc137, Ccdc138, Ccdc14,
Ccdc141, Ccdc146, Ccdc148, Ccdc149, Ccdc15, Ccdc150, Ccdc157, Ccdc158, Ccdc159, Ccdc160, Ccdc162, Ccdc163, Ccdc167, Ccdc17, Ccdc170, Ccdc171, Ccdc174, Ccdc177, Ccdc18, Ccdc180, Ccdc181, Ccdc184, Ccdc186, Ccdc190, Ccdc191,
Ccdc192, Ccdc25, Ccdc28a, Ccdc28b, Ccdc30, Ccdc32, Ccdc33, Ccdc34, Ccdc38, Ccdc39, Ccdc40, Ccdc43, Ccdc47, Ccdc50, Ccdc51, Ccdc57, Ccdc59, Ccdc6, Ccdc62, Ccdc66, Ccdc68, Ccdc71, Ccdc71l, Ccdc73, Ccdc74a,
Ccdc77, Ccdc80, Ccdc82, Ccdc85a, Ccdc85b, Ccdc85c, Ccdc86, Ccdc87, Ccdc88a, Ccdc88b, Ccdc88c, Ccdc9, Ccdc90b, Ccdc91, Ccdc92, Ccdc92b, Ccdc93, Ccdc97, Ccdc9b, Cchcr1, Ccin, Cck, Cckbr, Ccl11, Ccl12,
Ccl2, Ccl20, Ccl24, Ccl25, Ccl27a, Ccl3, Ccl4, Ccl6, Ccl7, Ccl9, Ccm2, Ccn1, Ccn2, Ccn3, Ccna2, Ccnb1, Ccnc, Ccnd2, Ccnd3, Ccndbp1, Ccne1, Ccne2, Ccnf, Ccng2, Ccnh,
Ccni, Ccnj, Ccnk, Ccnl1, Ccnl2, Ccno, Ccnt1, Ccnt2, Ccny, Ccnyl1, Ccp110, Ccpg1, Ccr1, Ccr3, Ccr5, Ccs, Ccsap, Ccser2, Cct2, Cct3, Cct4, Cct5, Cct6b, Cct8, Ccz1,
Cd109, Cd14, Cd151, Cd164, Cd180, Cd2, Cd207, Cd22, Cd244a, Cd24a, Cd274, Cd276, Cd28, Cd2ap, Cd2bp2, Cd300a, Cd300c2, Cd300e, Cd300lb, Cd300ld, Cd300ld3, Cd300lf, Cd302, Cd320, Cd33,
Cd36, Cd37, Cd40, Cd44, Cd47, Cd5, Cd52, Cd53, Cd55, Cd59a, Cd59b, Cd6, Cd63, Cd68, Cd80, Cd81, Cd82, Cd83, Cd84, Cd86, Cd93, Cd99l2, Cda, Cdadc1, Cdan1,
Cdc123, Cdc14a, Cdc14b, Cdc16, Cdc20, Cdc23, Cdc25a, Cdc25b, Cdc26, Cdc27, Cdc34, Cdc37, Cdc37l1, Cdc40, Cdc42, Cdc42bpa, Cdc42bpb, Cdc42ep1, Cdc42ep2, Cdc42ep3, Cdc42ep4, Cdc42ep5, Cdc42se1, Cdc42se2, Cdc45,
Cdc50a, Cdc5l, Cdc6, Cdc7, Cdc73, Cdca2, Cdca3, Cdca4, Cdca5, Cdca7, Cdca7l, Cdh10, Cdh11, Cdh13, Cdh18, Cdh2, Cdh20, Cdh22, Cdh5, Cdh6, Cdh8, Cdhr1, Cdhr18, Cdin1, Cdip1,
Cdipt, Cdiptos, Cdk1, Cdk10, Cdk11b, Cdk12, Cdk13, Cdk14, Cdk15, Cdk16, Cdk17, Cdk18, Cdk19, Cdk2, Cdk20, Cdk2ap1, Cdk2ap2, Cdk4, Cdk5, Cdk5r1, Cdk5r2, Cdk5rap1, Cdk5rap2, Cdk5rap3, Cdk6,
Cdk7, Cdk8, Cdk9, Cdkal1, Cdkl2, Cdkl3, Cdkl4, Cdkl5, Cdkn1a, Cdkn1b, Cdkn1c, Cdkn2aip, Cdkn2b, Cdkn2d, Cdkn3, Cdnf, Cdo1, Cdpf1, Cdr2, Cdr2l, Cds1, Cds2, Cdt1, Cdv3, Cdx1,
Cdx4, Cdyl, Cdyl2, Ceacam13, Cebpa, Cebpb, Cebpd, Cebpg, Cebpz, Cebpzos, Cecr2, Celf1, Celf2, Celf3, Celf4, Celf5, Celf6, Celsr1, Celsr2, Celsr3, Cemip, Cemip2, Cenatac, Cend1, Cenpa,
Cenpb, Cenpc1, Cenpe, Cenpf, Cenph, Cenpi, Cenpk, Cenpl, Cenpn, Cenpo, Cenpp, Cenpq, Cenps, Cenpt, Cenpu, Cenpv, Cenpw, Cenpx, Cep104, Cep112, Cep120, Cep126, Cep128, Cep131, Cep152,
Cep162, Cep164, Cep170, Cep170b, Cep19, Cep20, Cep250, Cep290, Cep295, Cep295nl, Cep350, Cep41, Cep44, Cep55, Cep57, Cep57l1, Cep63, Cep68, Cep70, Cep76, Cep78, Cep83, Cep85, Cep85l, Cep95,
Cep97, Cept1, Cercam, Cerk, Cerkl, Cers1, Cers5, Cers6, Cert1, Ces1e, Cetn2, Cetn4, Cfap119, Cfap126, Cfap144, Cfap157, Cfap161, Cfap184, Cfap20, Cfap210, Cfap251, Cfap298, Cfap299, Cfap300, Cfap36,
Cfap410, Cfap44, Cfap45, Cfap46, Cfap52, Cfap53, Cfap54, Cfap57, Cfap58, Cfap61, Cfap65, Cfap69, Cfap70, Cfap74, Cfap77, Cfap97, Cfap97d1, Cfap97d2, Cfb, Cfh, Cfi, Cfl1, Cfl2, Cflar, Cfp,
Cgas, Cggbp1, Cgn, Cgnl1, Cgref1, Cgrrf1, Chac1, Chac2, Chadl, Chaf1b, Champ1, Chchd1, Chchd10, Chchd2, Chchd2l2, Chchd3, Chchd4, Chchd5, Chchd7, Chd1, Chd1l, Chd2, Chd3, Chd4, Chd5,
Chd6, Chd7, Chd8, Chd9, Chek1, Chek2, Cherp, Chfr, Chic1, Chic2, Chid1, Chka, Chkb, Chl1, Chm, Chmp1a, Chmp2a, Chmp2b, Chmp3, Chmp4b, Chmp4c, Chmp5, Chmp6, Chmp7, Chn1,
Chn2, Chordc1, Chp1, Chpf, Chpf2, Chpt1, Chrac1, Chrd, Chrdl2, Chrna4, Chrna9, Chrnb1, Chrnb2, Chst10, Chst11, Chst13, Chst15, Chst2, Chst3, Chst8, Chst9, Chsy1, Chtf18, Chtf8, Chtop,
Chuk, Churc1, Ciao1, Ciao2a, Ciao2b, Ciao3, Ciapin1, Ciart, Cib1, Cibar1, Cibar2, Cic, Cidea, Ciita, Cilk1, Cilp, Cilp2, Cimap1b, Cimap1c, Cimap2, Cimip2a, Cinp, Cipc, Cirbp, Cirsr,
Cisd1, Cisd2, Cisd3, Cish, Cit, Cited2, Cited4, Ciz1, Ckap2, Ckap2l, Ckap4, Ckap5, Ckb, Cklf, Ckm, Ckmt1, Ckmt2, Cks1b, Cks2, Clasp1, Clasp2, Clba1, Clca2, Clcc1, Clcf1,
Clcn1, Clcn2, Clcn3, Clcn4, Clcn5, Clcn6, Clcn7, Clcnka, Cldn12, Cldn15, Cldn3, Cldn34c1, Cldn4, Cldn5, Cldnd1, Clec10a, Clec12a, Clec14a, Clec16a, Clec1b, Clec2d, Clec4a1, Clec4a2, Clec4a3, Clec4a4,
Clec4b1, Clec4e, Clec4n, Clec5a, Clec7a, Clgn, Clhc1, Clic1, Clic4, Clic5, Clint1, Clip1, Clip3, Clk1, Clk2, Clk3, Clk4, Clmp, Cln3, Cln5, Cln8, Clns1a, Clock, Clp1, Clpb,
Clpp, Clptm1, Clptm1l, Clpx, Clstn2, Clstn3, Clta, Cltb, Cltc, Clu, Cluh, Clvs2, Cmah, Cmas, Cmc1, Cmc2, Cmip, Cmklr1, Cmklr2, Cmpk1, Cmpk2, Cmss1, Cmtm4, Cmtm5, Cmtm6,
Cmtm7, Cmtm8, Cmtr1, Cmtr2, Cmya5, Cnbd2, Cnbp, Cndp2, Cnih1, Cnih2, Cnih3, Cnih4, Cnksr3, Cnn2, Cnn3, Cnnm1, Cnnm2, Cnnm3, Cnnm4, Cnot1, Cnot10, Cnot11, Cnot12, Cnot2, Cnot3,
Cnot4, Cnot6, Cnot6l, Cnot7, Cnot8, Cnot9, Cnp, Cnppd1, Cnpy1, Cnpy2, Cnpy3, Cnpy4, Cnr1, Cnr2, Cnrip1, Cnst, Cntd1, Cntfr, Cntn1, Cntn2, Cntn4, Cntn5, Cntn6, Cntnap1, Cntnap2,
Cntnap4, Cntnap5b, Cntrl, Cntrob, Coa3, Coa4, Coa5, Coa6, Coa7, Coa8, Coasy, Cobl, Cobll1, Cog1, Cog2, Cog3, Cog4, Cog5, Cog6, Cog7, Cog8, Coil, Col11a2, Col13a1, Col15a1,
Col16a1, Col1a1, Col20a1, Col25a1, Col3a1, Col4a1, Col4a2, Col5a1, Col5a3, Col6a2, Col6a3, Col8a2, Colec12, Colgalt1, Commd1, Commd10, Commd1b, Commd2, Commd3, Commd4, Commd5, Commd6, Commd7, Commd8, Commd9,
Comt, Comtd1, Cop1, Copa, Copb1, Copb2, Cope, Copg1, Copg2, Cops2, Cops3, Cops4, Cops5, Cops6, Cops7a, Cops7b, Cops8, Cops9, Copz1, Coq10a, Coq10b, Coq2, Coq3, Coq4, Coq5,
Coq6, Coq7, Coq8b, Coq9, Coro1a, Coro1b, Coro1c, Coro2a, Coro2b, Coro6, Coro7, Cotl1, Cox10, Cox11, Cox14, Cox15, Cox16, Cox17, Cox18, Cox19, Cox20, Cox4i1, Cox5a, Cox5b, Cox5b-ps,
Cox6a1, Cox6b1, Cox6c, Cox7a1, Cox7a2, Cox7a2l, Cox7b, Cox7c, Cox8a, Cox8b, Coxfa4, Cp, Cpa2, Cpap, Cpd, Cpe, Cpeb1, Cpeb2, Cpeb3, Cpeb4, Cped1, Cplane1, Cplane2, Cplx2, Cplx3,
Cpm, Cpne1, Cpne2, Cpne4, Cpne5, Cpne6, Cpne8, Cpne9, Cpped1, Cpsf1, Cpsf2, Cpsf3, Cpsf4, Cpsf4l, Cpsf6, Cpsf7, Cpt1a, Cpt1b, Cpt1c, Cpt2, Cptp, Cpxm1, Cpz, Cr1l, Cracd,
Cracdl, Cracr2a, Cracr2b, Cramp1, Crat, Crb1, Crb3, Crbn, Crcp, Creb1, Creb3, Creb3l2, Creb3l4, Creb5, Crebl2, Crebrf, Crebzf, Creg1, Creg2, Creld1, Creld2, Crem, Crim1, Crip1, Crip2,
Cript, Cripto, Crispld2, Crk, Crkl, Crlf2, Crlf3, Crls1, Crmp1, Crnkl1, Crocc, Crtac1, Crtap, Crtc1, Crtc2, Crtc3, Cry1, Cry2, Cryba4, Crybg2, Crygn, Cryl1, Cryz, Cryzl1, Cryzl2,
Cs, Csad, Csdc2, Csde1, Cse1l, Csf1, Csf1r, Csf2rb, Csf2rb2, Csf3, Csf3r, Csgalnact1, Csgalnact2, Csk, Csmd1, Csmd2, Csnk1a1, Csnk1d, Csnk1e, Csnk1g1, Csnk1g2, Csnk1g3, Csnk2a1, Csnk2a2, Csnk2b,
Cspg5, Cspp1, Csrnp2, Csrnp3, Csrp1, Csrp2, Cst3, Cst7, Cstad, Cstb, Cstdc2, Cstf1, Cstf2, Cstf2t, Cstf3, Ctbp1, Ctbp2, Ctbs, Ctc1, Ctcf, Ctdnep1, Ctdp1, Ctdsp1, Ctdsp2, Ctdspl,
Ctdspl2, Cth, Ctif, Ctla2a, Ctla2b, Ctnna1, Ctnna2, Ctnna3, Ctnnal1, Ctnnb1, Ctnnbip1, Ctnnbl1, Ctnnd1, Ctnnd2, Ctns, Ctps1, Ctps2, Ctr9, Ctrc, Ctsa, Ctsb, Ctsc, Ctsd, Ctsg, Ctsh,
Ctsl, Ctss, Ctsz, Cttn, Cttnbp2, Cttnbp2nl, Ctu1, Ctu2, Ctxn1, Ctxn2, Cuedc1, Cuedc2, Cul1, Cul2, Cul3, Cul4a, Cul4b, Cul5, Cul7, Cul9, Cuta, Cutc, Cux1, Cux2, Cwc15,
Cwc22, Cwc25, Cwc27, Cwf19l1, Cwf19l2, Cx3cl1, Cx3cr1, Cxadr, Cxcl10, Cxcl11, Cxcl16, Cxcl17, Cxcl2, Cxcl5, Cxcr3, Cxcr4, Cxxc1, Cxxc4, Cxxc5, Cyb561, Cyb561a3, Cyb561d1, Cyb561d2, Cyb5a, Cyb5b,
Cyb5d1, Cyb5d2, Cyb5r1, Cyb5r2, Cyb5r4, Cyb5rl, Cyba, Cybb, Cybc1, Cyc1, Cycs, Cyfip1, Cyfip2, Cyhr1, Cyp17a1, Cyp1a1, Cyp1b1, Cyp24a1, Cyp27a1, Cyp2c67, Cyp2j5, Cyp2r1, Cyp2s1, Cyp2u1, Cyp3a25,
Cyp46a1, Cyp4f13, Cyp4f17, Cyp4v3, Cyp4x1, Cyp51, Cyren, Cyria, Cyrib, Cys1, Cysltr1, Cysrt1, Cystm1, Cyth1, Cyth2, Cyth3, Cyth4, Cytip, Cyyr1, Czib, D130043K22Rik, D130052B06Rik, D16Ertd472e, D17H6S53E, D1Pas1,
D2hgdh, D330020A13Rik, D3Ertd751e, D430019H16Rik, D430041D05Rik, D5Ertd579e, D630044L22Rik, D630045J12Rik, D7Ertd443e, D8Ertd738e, D930020B18Rik, D930048N14Rik, Daam1, Dab1, Dab2, Dab2ip, Dach1, Dach2, Dact3, Dad1, Dag1, Dagla, Daglb, Dalrd3, Dap,
Dap3, Dapk1, Dapk3, Dapp1, Dars1, Dars2, Daxx, Dazap1, Dazap2, Dbf4, Dbh, Dbi, Dbil5, Dbn1, Dbndd1, Dbndd2, Dbnl, Dbp, Dbr1, Dbt, Dcaf1, Dcaf10, Dcaf11, Dcaf12, Dcaf13,
Dcaf15, Dcaf17, Dcaf4, Dcaf5, Dcaf6, Dcaf7, Dcaf8, Dcakd, Dcbld2, Dcdc2a, Dcdc2b, Dchs1, Dck, Dclk1, Dclk2, Dclre1a, Dclre1b, Dclre1c, Dcn, Dcp1a, Dcp1b, Dcp2, Dcph1, Dcps, Dctd,
Dctn1, Dctn2, Dctn3, Dctn4, Dctn5, Dctn6, Dctpp1, Dcun1d1, Dcun1d3, Dcun1d4, Dcun1d5, Dcx, Dda1, Ddah1, Ddah2, Ddb1, Ddb2, Ddc, Ddhd1, Ddhd2, Ddi2, Ddias, Ddit3, Ddit4, Ddit4l,
Ddn, Ddost, Ddr1, Ddrgk1, Ddt, Ddx10, Ddx17, Ddx18, Ddx19a, Ddx19b, Ddx20, Ddx21, Ddx23, Ddx24, Ddx25, Ddx27, Ddx31, Ddx39a, Ddx39b, Ddx3x, Ddx41, Ddx42, Ddx46, Ddx47, Ddx49,
Ddx50, Ddx51, Ddx52, Ddx54, Ddx55, Ddx56, Ddx59, Ddx6, Deaf1, Decr1, Decr2, Dedd, Dedd2, Def6, Defb1, Degs1, Dek, Dele1, Dennd10, Dennd1a, Dennd1b, Dennd1c, Dennd2a, Dennd2b, Dennd2c,
Dennd2d, Dennd3, Dennd4b, Dennd4c, Dennd5a, Dennd5b, Dennd6a, Dennd6b, Denr, Depdc1a, Depdc1b, Depdc5, Depdc7, Depp1, Deptor, Derl1, Derl2, Derpc, Des, Desi1, Desi2, Det1, Dexi, Dffb, Dgat1,
Dgat2, Dgcr2, Dgcr6, Dgcr8, Dgkb, Dgkd, Dgke, Dgkg, Dgki, Dgkz, Dglucy, Dguok, Dhcr24, Dhcr7, Dhdh, Dhfr, Dhodh, Dhps, Dhrs1, Dhrs11, Dhrs13, Dhrs2, Dhrs3, Dhrs7, Dhrs7b,
Dhrs7c, Dhrs9, Dhx15, Dhx16, Dhx29, Dhx30, Dhx32, Dhx33, Dhx34, Dhx35, Dhx36, Dhx37, Dhx38, Dhx40, Dhx57, Dhx58, Dhx8, Dhx9, Diablo, Diaph1, Diaph2, Diaph3, Dido1, Dimt1, Dip2a,
Dip2b, Dip2c, Dipk1a, Dipk1b, Dipk1c, Dipk2a, Dipk2b, Diras1, Diras2, Dis3, Dis3l, Dis3l2, Disp1, Disp2, Disp3, Dixdc1, Dkc1, Dkk4, Dlat, Dlc1, Dld, Dlec1, Dleu7, Dlg1, Dlg2,
Dlg3, Dlg4, Dlg5, Dlgap1, Dlgap2, Dlgap3, Dlgap4, Dlgap5, Dlk2, Dll1, Dll3, Dll4, Dlst, Dlx1, Dlx2, Dlx5, Dlx6, Dmac2, Dmac2l, Dmap1, Dmc1, Dmd, Dmp1, Dmpk, Dmrt3,
Dmrta2, Dmtf1, Dmwd, Dmxl1, Dmxl2, Dnaaf1, Dnaaf10, Dnaaf19, Dnaaf2, Dnaaf4, Dnaaf5, Dnaaf6, Dnah1, Dnah14, Dnah17, Dnah2, Dnah5, Dnah6, Dnah7a, Dnah9, Dnai1, Dnai2, Dnai3, Dnai4, Dnai7,
Dnaja1, Dnaja2, Dnaja3, Dnajb1, Dnajb11, Dnajb12, Dnajb14, Dnajb2, Dnajb4, Dnajb5, Dnajb6, Dnajb9, Dnajc1, Dnajc10, Dnajc11, Dnajc12, Dnajc13, Dnajc14, Dnajc16, Dnajc17, Dnajc19, Dnajc2, Dnajc21, Dnajc22, Dnajc24,
Dnajc25, Dnajc27, Dnajc3, Dnajc30, Dnajc4, Dnajc5, Dnajc6, Dnajc7, Dnajc8, Dnajc9, Dnal1, Dnal4, Dnali1, Dnase1l1, Dnase1l3, Dnase2a, Dnase2b, Dner, Dnhd1, Dnlz, Dnm1, Dnm2, Dnmbp, Dnmt1, Dnmt3a,
Dnmt3b, Dnmt3l, Dnpep, Dnph1, Dnttip1, Dnttip2, Doc2a, Doc2b, Dock1, Dock10, Dock11, Dock2, Dock3, Dock6, Dock7, Dock9, Dohh, Dok1, Dok2, Dok3, Dok5, Dok6, Dok7, Dolk, Dolpp1,
Donson, Dop1a, Dop1b, Dot1l, Dpagt1, Dpcd, Dpep1, Dpep2, Dpf1, Dpf2, Dpf3, Dph1, Dph2, Dph3, Dph5, Dph6, Dph7, Dpm1, Dpm2, Dpm3, Dpp10, Dpp3, Dpp6, Dpp7, Dpp8,
Dpp9, Dppa2, Dppa4, Dppa5a, Dpt, Dpy19l1, Dpy19l2, Dpy19l3, Dpy19l4, Dpy30, Dpysl2, Dpysl3, Dpysl4, Dpysl5, Dr1, Dram1, Dram2, Drap1, Draxin, Drc10, Drc3, Drc8, Drg1, Drg2, Drosha,
Drp2, Dscaml1, Dscc1, Dse, Dsel, Dsg2, Dsn1, Dst, Dstn, Dstyk, Dtd1, Dthd1, Dtl, Dtna, Dtnb, Dtnbp1, Dtwd1, Dtwd2, Dtx1, Dtx2, Dtx3, Dtx3l, Dtx4, Dtymk, Dus1l,
Dus2, Dus3l, Dusp1, Dusp10, Dusp11, Dusp12, Dusp13, Dusp14, Dusp15, Dusp16, Dusp18, Dusp19, Dusp2, Dusp22, Dusp23, Dusp26, Dusp28, Dusp3, Dusp4, Dusp5, Dusp6, Dusp7, Dusp8, Dusp9, Dut,
Dux, Dvl1, Dvl2, Dvl3, Dxo, Dym, Dync1h1, Dync1i1, Dync1i2, Dync1li1, Dync1li2, Dync2h1, Dync2i1, Dync2li1, Dynll1, Dynll2, Dynlrb1, Dynlrb2, Dynlt1, Dynlt2b, Dynlt3, Dynlt4, Dyrk1a, Dyrk1b, Dyrk2,
Dyrk3, Dysf, Dzank1, Dzip1, Dzip1l, E030018B13Rik, E130114P18Rik, E2f1, E2f2, E2f3, E2f4, E2f5, E2f6, E2f7, E2f8, E4f1, Eaf1, Eaf2, Eapp, Ears2, Ebag9, Ebf1, Ebf2, Ebf4, Ebi3
